Disease: recurrent respiratory papillomatosis
Species: Xenopus laevis
Database: Alliance of Genome Resources disease annotations
Description: A respiratory system benign neoplasm that is characterized by recurrent wart-like growths on the surface of the larynx, trachea, or lungs, commonly caused by human papillomavirus types 6 and 11.
Identifier: DOID:0081463
Synonyms: congenital juvenile recurrent respiratory papillomatosis; JRRP; juvenile laryngeal papilloma; Juvenile-onset recurrent respiratory papillomatosis; Laryngeal papilloma, recurrent; Recurrent Respiratory Papillomatosis
Parent terms: is a respiratory system benign neoplasm; is a Human papillomavirus infectious disease; is a papilloma; is a Respiratory Tract Infections
Evidence codes: IEA electronic annotation

Associated genes (4):
- foxp3.S (forkhead box P3 S homeolog): implicated via orthology, IEA based on FOXP3 (Hsa)
- foxp3.L (forkhead box P3 L homeolog): implicated via orthology, IEA based on FOXP3 (Hsa)
- pdcd1.L (programmed cell death 1 L homeolog): marker via orthology, IEA based on PDCD1 (Hsa)
- pdcd1.S (programmed cell death 1 S homeolog): marker via orthology, IEA based on PDCD1 (Hsa)
